Organism: Homo sapiens
Source: Harmonizome dataset HMDB Metabolites of Enzymes
Set type: metabolite
Association: protein-metabolite associations by manual literature curation
Measurement: association by literature curation

Genes (34):
- APOA1 (apolipoprotein A1)
- APOA4 (apolipoprotein A4)
- APOA5 (apolipoprotein A5)
- APOB (apolipoprotein B)
- APOC3 (apolipoprotein C3)
- APOE (apolipoprotein E)
- CD36 (CD36 molecule (CD36 blood group))
- CEL (carboxyl ester lipase)
- CES1 (carboxylesterase 1)
- CETP (cholesteryl ester transfer protein)
- CPT1A (carnitine palmitoyltransferase 1A)
- CPT1B (carnitine palmitoyltransferase 1B)
- CPT2 (carnitine palmitoyltransferase 2)
- DGAT1 (diacylglycerol O-acyltransferase 1)
- DGAT2 (diacylglycerol O-acyltransferase 2)
- LIPA (lipase A, lysosomal acid type)
- LIPC (lipase C, hepatic type)
- LIPE (lipase E, hormone sensitive type)
- LIPF (lipase F, gastric type)
- LIPG (lipase G, endothelial type)
- LPL (lipoprotein lipase)
- MGLL (monoglyceride lipase)
- MOGAT1 (monoacylglycerol O-acyltransferase 1)
- MOGAT2 (monoacylglycerol O-acyltransferase 2)
- MOGAT3 (monoacylglycerol O-acyltransferase 3)
- MTTP (microsomal triglyceride transfer protein)
- P4HB (prolyl 4-hydroxylase subunit beta)
- PLB1 (phospholipase B1)
- PNLIP (pancreatic lipase)
- PNLIPRP1 (pancreatic lipase related protein 1)
- PNLIPRP2 (pancreatic lipase related protein 2 (gene/pseudogene))
- PNPLA3 (patatin like domain 3, 1-acylglycerol-3-phosphate O-acyltransferase)
- PNPLA4 (patatin like domain 4, phospholipase and triacylglycerol lipase)
- SLC27A1 (solute carrier family 27 member 1)

Gene list: TG(20:2n6/22:2(13Z,16Z)/22:4(7Z,10Z,13Z,16Z))
Link: http://www.hmdb.ca/metabolites/HMDB53528
